# FEZF1 (FEZ family zinc finger 1)

Organism: Homo sapiens
Source: ChEA3 tissue library, circulatory
Content: genes co-expressed with the factor in samples of this tissue

Co-expressed genes (300):
SPPL2C, KCNK16, OR4S2, TRBV25OR9-2, OR2T5, OR2T29, KRTAP6-3, KRTAP20-4, OR2T34, TPRX1P1, OR51G1, AC007908.1, TRAV25, RP11-3M1.3, KRT76, TAAR5, AC011513.3, HNRNPMP2, RP11-1H8.6, IFNA14, GJB1, OR13H1, CYCTP, DNM1P49, HMHB1,
IFNA10, KRTAP9-8, OR7D4, REG3G, RP1-281E18.1, RP11-168J5.2, RP11-408E5.4, RP11-51L5.7, RP11-805L22.1, SOCS2P1, TRIM77BP, ZCCHC13, OR10G1P, KRTAP4-4, OR4A11P, OR8B8, RP11-1166P10.8, SNX3P1Y, RP11-513D4.3, IQCF5, GLYCAM1, OR3A5P, OR5BS1, SETD6P1, CRYGB,
KRTAP19-3, TRAV7, OR5A1, OR56A1, OR51A7, OR52E2, RP11-88L20.1, OR7G3, OR51S1, OR51A4, TEKTL1, DEFB118, PADI6, ZNRF4, VN1R40P, CXorf66, MRM3P1, SLC6A18, OR2Y1, OR5D18, OR1M1, OR4K14, RP1-81D8.5, KIF2B, MSGN1,
OR8K5, OR2T3, OR4X1, OR14A2, FAM181A, OR52E4, CST9, OR6V1, OR4B1, KRTAP10-8, RP1-200G19.1, KRTAP10-2, KIR2DL1, ISX, ACTRT2, HTR1A, CATSPER4, TM4SF5, PRM2, NEUROG3, MRGPRG, OR4D6, RP11-293B20.2, TCP11X1, BPIFB2,
OR13A1, OR4S1, ATOH1, IGHV3OR16-15, OR10P1, AC104451.2, ANHX, KLK12, LRRC52, FRG2EP, UMOD, IGHV1OR21-1, FAM236A, KRT85, RP11-216M21.9, KRT33A, OR10H5, NXF2, KRT71, CLDN25, MRGPRX1, KIR2DL3, KRTAP16-1, OR52A1, HOXD12,
OLIG3, FCN2, LMX1A, CCT8L2, INS, KIR3DL3, SLC6A19, NPVF, RETNLB, CRYGC, S100A7P3, OR4K17, ALPI, OR5J2, OR5V1, CBY2, TRIM42, OR8B4, CYP2A7P1, VN1R4, RP11-583F24.4, CPXCR1, ZNF648, CDX4, OR8G1,
OR10D3, OR5AU1, PRG3, EIF4E1B, DEFB126, GLYATL3, KRTAP10-4, RP11-529P9.1, AC004899.3, OR10G8, OR2G3, COL6A5, TRAV1-1, RP5-859I17.3, FAM47A, OR4D10, OR1G1, PRSS56, DEFB119, OR51D1, RFX6, OR4D9, LGALS16, OR13C2, TGIF2LX,
PGLYRP3, LINC02572, MORC1, SLC22A12, FGF4, RNF17, ALOX15P2, WFDC10A, OR5D16, LRFN2, TFAMP2, OR4L1, MS4A18, GPR31, TMEM247, ADGRA1, OR56A3, GRXCR1, OR4M1, NEUROG1, TGM6, NUP210P1, CRHR1, RP11-257I8.1, TUBA3GP,
OR11G2, OR6B2, OR2AJ1, RP11-1137G4.4, LRIT1, NLRP4, MAS1L, PCDH8, SPMIP7, USH1C, CPLX2, ZNF971P, RP11-1033H12.3, TRAV29DV5, DSCR4, AVPR1B, PITPNM3, TAS2R40, MYF6, PCARE, SLC22A7, CLRN2, GSTA3, OR51F2, SLC22A24,
OR52K2, AC254560.1, PRAMEF12, H4C7, PSKH2, OR10H4, GOT1L1, NKX6-3, GARIN5B, ADRA1B, BPIFA1, HTR3D, GPR25, CLEC6A, OR6B1, OR2A14, OR6Y1, TBATA, RP11-351O2.2, NEU2, SIGLEC29P, TMEM174, KRTAP10-7, SCP2D1, AL022345.11,
OTOL1, LCN9, DRD3, KRTAP10-11, OR3A1, OR14K1, SERPINA4, SPATS1, TGM7, LCN8, IFNA2, OR3A4P, CRCT1, OR4K13, OR56B3P, SPATA31D1, LCE4A, KRTAP4-11, ABCG8, OR6K2, MC3R, OR2L5, POU2AF2, RBBP8NL, OR9I1,
TMEM202, SPINK2, PDHA2, SPATA31E3P, IGLV3-9, GPR149, OR51J1, DKK2, RTL4, HERC2P3, TRPC7, MAGEB4, SEMG2, PLSCR5, WNT1, PRR30, TGIF2LY, LRRC30, FAM30B, OR5P3, LCE2D, SLC17A1, RTP2, OR4H12P, RP11-93O17.1
